MRF binding
Xenopus tropicalis, Gene Ontology annotations

Binding to Myogenic Regulatory Factor (MRF), a member of the basic Helix-Loop-Helix (bHLH) superfamily of transcription factors.

Identifier: GO:0043426
Parent terms: is a bHLH transcription factor binding
Aspect: molecular function
Evidence codes: IEA electronic annotation

Genes annotated directly (1):
- kdm1a (lysine (K)-specific demethylase 1A): enables, IEA
